NRL (neural retina leucine zipper)
Homo sapiens, ChEA3, Enrichr query co-occurrence library

Content: the 300 genes that most often appear with the factor in gene lists submitted for enrichment analysis

Co-occurring genes (295):
HOOK2, EGR1, PTP4A3, BHLHE40, NCOA3, FOS, RUNX1, MELTF, NPPC, NR5A1, FZD9, TRAF3, EFNA2, MLF2, CACNA1A, AURKB, GATA3, FOXC1, HHAT, TINAGL1, JUN, CHD6, FANCA, NR4A2, INSM1,
ATF3, EGR2, FOXA1, MYC, SOX4, SOX9, GDF15, PAX6, IRF7, PPARG, NFIA, OTX2, RARA, CDKN1A, NEUROD1, DDIT4, PCDHB16, GATD3, HEY2, LRIG1, NAPSA, DUSP12, NR4A1, HOOK1, CPA4,
SOX2, FOSL2, FOSB, NFATC1, PKN1, PLPPR3, TBR1, DLEC1, ZFHX3, LHX2, MAFB, PDPK1, LMX1B, DLX2, ID3, NR5A2, NR1D1, MRTFA, PAX5, GATA2, DDR2, EN2, CADPS2, POLR2D, ESRRB,
GFI1, FMO4, BTG2, GBX2, PRKCSH, PROX1, CXCR4, TCF7L1, CELSR1, TBX1, SERPINB8, C1QTNF1, CRX, OSER1, PCK2, GADD45B, DMTF1, EBF1, OTX1, CCN2, CCN1, MSX1, KCNH4, GATA4, PXDN,
EGFR, NR2F1, TFAP2B, PRNP, S100G, RORA, PRDM1, COL1A1, SIX1, PGF, SOX18, GLI1, MAFF, PITX2, NR2E3, MYB, GFAP, LGALSL, FOSL1, CXCL10, FOXD3, CEBPA, NFIX, JUNB, DLX1,
MECOM, NEFH, COLEC11, FGFR3, PLXND1, SGK1, LPAR1, KLF4, GC, BARX1, BCL6, HECA, VSIG2, MNX1, NR2F2, EOMES, PRKRA, DUSP5, PIGU, CDX2, CPAMD8, ETV5, NEUROG2, DPYSL2, FADS1,
COL2A1, TCF7L2, VAX2, FGFR1, DLX3, PRPH, ONECUT2, SOCS3, EHF, CXXC1, TEAD1, ESR1, HIC1, TBX2, ID2, ZIC2, FKBP5, ABCB1, NEURL1, NFATC4, MEIS2, NR4A3, POU2F2, ESRRG, LOXL2,
LHFPL3, HNF1A, ZBTB16, GNAT1, HNF1B, SOX11, EGR3, PPARA, RGS16, OLFM1, NFIB, PDE6B, ONECUT1, DUSP6, GNPDA1, THRB, HESX1, SOX8, JUND, STAT3, PAX8, ALX4, FOXC2, IRF4, ISL1,
GUCA1A, LHX4, ID1, CHEK2, SLC6A2, ZIC1, CACNA1G, MEOX1, KLF6, SOAT2, CYP26A1, GLI2, THBS1, PPARGC1A, CUX2, SLC30A3, MITF, CCND1, BCL11A, GADD45G, IRF9, CEBPD, TBX15, TAL1, HES2,
PEG10, PCDHGA5, FOXB1, SREBF1, HOXB3, STAT4, SNAI1, TWIST1, REC8, MYBL2, PBX1, STAT1, IRS1, RUNX3, IRS2, ESR2, DPYSL3, PSD, SATB2, GNB3, SMAD3, IRF1, FOXQ1, ID4, SLC17A7,
LHX9, KIF5C, FRZB, CHD7, MOCOS, POU3F2, TET1, POU4F1, SLC7A11, ABCA4, SHOX2, DHRS3, HSPB1, DHX8, SOX5, CDKN1C, SMAD6, MMP25, FOXO3, HSF2, VDR, NPAS2, CYP21A2, ETV2, ASCL2,
ANK1, ZIC3, IKZF1, LHX1, SLURP1, ROM1, TFEB, GAD1, FOXO1, RET, CCND2, MYO7A, BMAL1, NRP1, CCL2, PAX9, NOL3, NFE2, RUNX2, CD44
